Organism: Homo sapiens
Source: DisGeNET, all sources
Class: Neoplastic Process

Score 0.1 to 0.3 (2):
ETV6, NTRK3

Score below 0.1, mostly text-mined (15):
S100A1, S100B, CD6, STAT5A, PLIN2, RET, RPE65, SOX10, STAT5B, UVRAG, VIM, NCOA4, TP63, CKAP4, ANO1

Disease: Mammary Analogue Secretory Carcinoma
UMLS: C4042906
